Curated Gene Ontology annotations of one organism
Evidence codes: EXP inferred from experiment

gas vesicle shell (cellular component, GO:0033172)
- gvpA (Gas vesicle protein A): located in, EXP PMID:9211710

Organism: Halorubrum vacuolatum
